# Arsk

Organism: Mus musculus
Source: miEAA, miRTarBase mature

microRNAs (3):
- mmu-miR-511-3p
- mmu-miR-871-5p
- mmu-miR-186-5p
